# exopeptidase activity

Organism: Bos taurus
Source: Gene Ontology annotations
Aspect: molecular function
Evidence codes: IEA electronic annotation

Catalysis of the hydrolysis of a peptide bond not more than three residues from the N- or C-terminus of a polypeptide chain, in a reaction that requires a free N-terminal amino group, C-terminal carboxyl group or both.

Genes annotated directly: enables, IEA (4):
MME DPEP2 TPP2 ACE

Further genes annotated to more specific terms (85):
- A0AAA9S380
- ACE2 (angiotensin converting enzyme 2)
- ACE3 (angiotensin I converting enzyme 3)
- ACTMAP (actin maturation protease)
- ADAM10 (ADAM metallopeptidase domain 10)
- ADAM17 (ADAM metallopeptidase domain 17)
- AGBL1 (AGBL carboxypeptidase 1)
- AGBL2 (AGBL carboxypeptidase 2)
- AGBL3 (AGBL carboxypeptidase 3)
- AGBL5 (AGBL carboxypeptidase 5)
- AGTPBP1 (ATP/GTP binding carboxypeptidase 1)
- ANPEP (alanyl aminopeptidase, membrane)
- AOPEP (aminopeptidase O (putative))
- BLMH (bleomycin hydrolase)
- CNDP1 (carnosine dipeptidase 1)
- CNDP2 (carnosine dipeptidase 2)
- CPA1 (carboxypeptidase A1)
- CPA3 (carboxypeptidase A3)
- CPA4 (carboxypeptidase A4)
- CPA5 (carboxypeptidase A5)
- CPA6 (carboxypeptidase A6)
- CPB1 (carboxypeptidase B1)
- CPB2 (carboxypeptidase B2)
- CPD (carboxypeptidase D)
- CPE (carboxypeptidase E)
- CPM (carboxypeptidase M)
- CPN1 (carboxypeptidase N subunit 1)
- CPO (carboxypeptidase O)
- CPQ (carboxypeptidase Q)
- CPVL (carboxypeptidase vitellogenic like)
- CPXM1 (carboxypeptidase X, M14 family member 1)
- CPXM2 (carboxypeptidase X, M14 family member 2)
- CPZ (carboxypeptidase Z)
- CTSA (cathepsin A)
- CTSC (cathepsin C)
- CTSH (cathepsin H)
- CTSZ (cathepsin Z)
- DNPEP (aspartyl aminopeptidase)
- DPEP1 (dipeptidase 1)
- DPP3 (dipeptidyl peptidase 3)
- DPP4 (dipeptidyl peptidase 4)
- DPP7 (dipeptidyl peptidase 7)
- DPP8 (dipeptidyl peptidase 8)
- DPP9 (dipeptidyl peptidase 9)
- ENPEP (glutamyl aminopeptidase)
- ERAP1 (endoplasmic reticulum aminopeptidase 1)
- ERAP2 (endoplasmic reticulum aminopeptidase 2)
- ERMP1 (endoplasmic reticulum metallopeptidase 1)
- FAP (fibroblast activation protein alpha)
- FOLH1 (folate hydrolase 1)
- HPN (hepsin)
- KDM8 (lysine demethylase 8)
- LAP3 (leucine aminopeptidase 3)
- LTA4H (leukotriene A4 hydrolase)
- LVRN (laeverin)
- MATCAP1 (microtubule associated tyrosine carboxypeptidase 1)
- METAP1 (methionyl aminopeptidase 1)
- METAP1D (methionyl aminopeptidase type 1D, mitochondrial)
- METAP2 (methionyl aminopeptidase 2)
- MINDY1 (MINDY lysine 48 deubiquitinase 1)
- MINDY2 (MINDY lysine 48 deubiquitinase 2)
- MMP14 (matrix metallopeptidase 14)
- MMP16 (matrix metallopeptidase 16)
- NAALAD2 (N-acetylated alpha-linked acidic dipeptidase 2)
- NPEPPS (aminopeptidase puromycin sensitive)
- NUDT16 (nudix hydrolase 16)
- PEPD (peptidase D)
- PLBD1 (phospholipase B domain containing 1)
- PM20D2 (peptidase M20 domain containing 2)
- PRCP (prolylcarboxypeptidase)
- PREP (prolyl endopeptidase)
- PRSS16 (serine protease 16)
- RNPEP (arginyl aminopeptidase)
- RNPEPL1 (arginyl aminopeptidase like 1)
- SCPEP1 (serine carboxypeptidase 1)
- SCRN1 (secernin 1)
- SCRN2 (secernin 2)
- SCRN3 (secernin 3)
- TPP1 (tripeptidyl peptidase 1)
- TRHDE (thyrotropin releasing hormone degrading enzyme)
- VASH1 (vasohibin 1)
- VASH2 (vasohibin 2)
- XPNPEP1 (X-prolyl aminopeptidase 1)
- XPNPEP2 (X-prolyl aminopeptidase 2)
- XPNPEP3 (X-prolyl aminopeptidase 3)

Identifier: GO:0008238
Parent terms: is a peptidase activity
Child terms with annotated genes: aminopeptidase activity (28); carboxypeptidase activity (39); metalloexopeptidase activity (61); dipeptidyl-peptidase activity (8); peptidyl-dipeptidase activity (3); dipeptidase activity (13); tripeptidase activity (1); cysteine-type exopeptidase activity (7); serine-type exopeptidase activity (10)
